microRNA set: RANBP9
Species: Homo sapiens
Database: miEAA, NPInter mature

microRNAs (111):
- hsa-miR-101-3p
- hsa-miR-105-3p
- hsa-miR-10a-3p
- hsa-miR-1200
- hsa-miR-1226-3p
- hsa-miR-1236-3p
- hsa-miR-125a-3p
- hsa-miR-125b-1-3p
- hsa-miR-1265
- hsa-miR-1279
- hsa-miR-129-2-3p
- hsa-miR-1297
- hsa-miR-1302
- hsa-miR-1305
- hsa-miR-130a-3p
- hsa-miR-1323
- hsa-miR-139-3p
- hsa-miR-141-3p
- hsa-miR-144-3p
- hsa-miR-150-3p
- hsa-miR-155-3p
- hsa-miR-181a-2-3p
- hsa-miR-196a-3p
- hsa-miR-1976
- hsa-miR-19a-3p
- hsa-miR-19b-1-5p
- hsa-miR-19b-2-5p
- hsa-miR-200a-3p
- hsa-miR-205-3p
- hsa-miR-20a-3p
- hsa-miR-2115-3p
- hsa-miR-2116-3p
- hsa-miR-22-3p
- hsa-miR-2276-3p
- hsa-miR-23a-3p
- hsa-miR-23b-3p
- hsa-miR-26a-2-3p
- hsa-miR-26b-3p
- hsa-miR-29a-3p
- hsa-miR-301a-3p
- hsa-miR-301b-3p
- hsa-miR-3065-3p
- hsa-miR-3143
- hsa-miR-3145-3p
- hsa-miR-3162-5p
- hsa-miR-3167
- hsa-miR-3192-5p
- hsa-miR-3199
- hsa-miR-323a-3p
- hsa-miR-33a-3p
- hsa-miR-33b-3p
- hsa-miR-340-3p
- hsa-miR-3529-5p
- hsa-miR-363-3p
- hsa-miR-365a-3p
- hsa-miR-371a-3p
- hsa-miR-378a-3p
- hsa-miR-421
- hsa-miR-422a
- hsa-miR-425-3p
- hsa-miR-4262
- hsa-miR-4268
- hsa-miR-4272
- hsa-miR-4298
- hsa-miR-431-3p
- hsa-miR-4314
- hsa-miR-4319
- hsa-miR-4324
- hsa-miR-4328
- hsa-miR-4465
- hsa-miR-449c-3p
- hsa-miR-450b-3p
- hsa-miR-466
- hsa-miR-491-3p
- hsa-miR-493-5p
- hsa-miR-495-3p
- hsa-miR-496
- hsa-miR-498-5p
- hsa-miR-505-3p
- hsa-miR-507
- hsa-miR-508-3p
- hsa-miR-512-3p
- hsa-miR-532-3p
- hsa-miR-544b
- hsa-miR-548a-3p
- hsa-miR-548c-3p
- hsa-miR-548e-3p
- hsa-miR-548f-3p
- hsa-miR-548g-3p
- hsa-miR-548o-3p
- hsa-miR-548t-5p
- hsa-miR-548x-3p
- hsa-miR-557
- hsa-miR-561-3p
- hsa-miR-562
- hsa-miR-573
- hsa-miR-582-3p
- hsa-miR-586
- hsa-miR-587
- hsa-miR-600
- hsa-miR-603
- hsa-miR-606
- hsa-miR-607
- hsa-miR-625-3p
- hsa-miR-629-3p
- hsa-miR-7-1-3p
- hsa-miR-7-2-3p
- hsa-miR-770-5p
- hsa-miR-876-3p
- hsa-miR-891b
- hsa-miR-935
